GO term: ERBB2-ERBB3 signaling pathway
Species: Bos taurus
Database: Gene Ontology annotations
Description: The series of molecular signals initiated by binding of a ligand to a ERBB3 receptor on the surface of a cell, followed by transmission of the signal by a heterodimeric complex of ERBB2 and ERBB3. ERBB2, which does not bind any known ligand, is activated through formation of a heterodimer with another ligand-activated ERBB family member such as ERBB3. ERBB3 also has impaired kinase activity and relies on ERBB2 for activation and signal transmission.
Identifier: GO:0038133
Synonyms: ERBB2-ERBB3 signalling pathway; HER2-HER3 signaling pathway
Parent terms: is a ERBB2 signaling pathway; is a ERBB3 signaling pathway
Aspect: biological process
Evidence codes: IEA electronic annotation; ISS sequence or structural similarity

Genes annotated directly (4):
- MYOC (myocilin): involved in, ISS
- ERBB2 (erb-b2 receptor tyrosine kinase 2): involved in, IEA
- RAF1 (Raf-1 proto-oncogene, serine/threonine kinase): involved in, IEA
- MAPK3 (mitogen-activated protein kinase 3): involved in, IEA
